Organism: Homo sapiens
Source: Human Protein Atlas (part 2 of 4)

Genes, continued:
- DNAJC5G: (cell type enhanced, 60.9 nCPM)
- DNAL1: (cell type enhanced, 306.5 nCPM)
- DNALI1: (cell type enhanced, 657.8 nCPM)
- DND1: (cell type enhanced, 46.8 nCPM)
- DNPEP: (cell type enhanced, 466.7 nCPM)
- DOC2A: (group enriched, 363.6 nCPM)
- DORIP1: (group enriched, 179.1 nCPM)
- DPCD: (cell type enhanced, 497.6 nCPM)
- DPF1: (cell type enhanced, 35.1 nCPM)
- DPM1 (dolichyl-phosphate mannosyltransferase subunit 1, catalytic): (cell type enhanced, 272.5 nCPM)
- DPRX: (cell type enhanced, 1.2 nCPM)
- DPY19L1: (cell type enhanced, 287.2 nCPM)
- DRAM1: (cell type enhanced, 268.6 nCPM)
- DRC1: (cell type enhanced, 165.1 nCPM)
- DRC10: (cell type enhanced, 140.2 nCPM)
- DRC11L (dynein regulatory complex subunit 11 like): (group enriched, 30.5 nCPM)
- DRC2: (cell type enhanced, 111.3 nCPM)
- DRC4 (dynein regulatory complex subunit 4): (cell type enhanced, 220.7 nCPM)
- DRC5: (group enriched, 181.5 nCPM)
- DRC7: (group enriched, 110.7 nCPM)
- DRC9: (cell type enhanced, 300.1 nCPM)
- DRD3 (dopamine receptor D3): (cell type enhanced, 38.8 nCPM)
- DRG1: (group enriched, 703.5 nCPM)
- DRICH1: (group enriched, 762.0 nCPM)
- DSG4: (cell type enhanced, 1.8 nCPM)
- DTD2 (D-aminoacyl-tRNA deacylase 2): (cell type enhanced, 3.9 nCPM)
- DUS2: (cell type enhanced, 68.8 nCPM)
- DUS4L-BCAP29: (cell type enhanced, 1.1 nCPM)
- DUSP13B: (cell type enhanced, 441.8 nCPM)
- DUSP18: (cell type enhanced, 143.8 nCPM)
- DUSP28: (cell type enhanced, 39.8 nCPM)
- DUX4: (cell type enhanced, 2.7 nCPM)
- DXO (decapping exoribonuclease): (group enriched, 502.4 nCPM)
- DYDC2: (cell type enhanced, 51.4 nCPM)
- DYNC2I1: (cell type enhanced, 575.7 nCPM)
- DYNLL2: (group enriched, 523.2 nCPM)
- DYNLRB2: (group enriched, 2370.8 nCPM)
- DYNLT2: (group enriched, 144.6 nCPM)
- DYNLT2B: (group enriched, 198.9 nCPM)
- DYNLT3 (dynein light chain Tctex-type 3): (cell type enhanced, 818.7 nCPM)
- DYRK3: (cell type enhanced, 214.0 nCPM)
- DYRK4: (group enriched, 338.6 nCPM)
- DZIP1: (group enriched, 369.3 nCPM)
- E2F7: (cell type enhanced, 54.3 nCPM)
- EAF1: (cell type enhanced, 350.1 nCPM)
- EBLN1: (group enriched, 17.6 nCPM)
- ECRG4: (cell type enhanced, 1213.9 nCPM)
- EDC3: (cell type enhanced, 149.3 nCPM)
- EDRF1: (cell type enhanced, 256.9 nCPM)
- EEF1AKMT3 (EEF1A lysine methyltransferase 3): (cell type enhanced, 12.0 nCPM)
- EEF1AKMT4: (cell type enhanced, 2.6 nCPM)
- EEF1AKMT4-ECE2: (group enriched, 19.5 nCPM)
- EEF1E1: (group enriched, 212.3 nCPM)
- EEF2K: (cell type enhanced, 47.2 nCPM)
- EEF2KMT: (group enriched, 204.2 nCPM)
- EFCAB10: (cell type enhanced, 230.0 nCPM)
- EFCAB11 (EF-hand calcium binding domain 11): (group enriched, 486.1 nCPM)
- EFCAB12: (cell type enhanced, 40.7 nCPM)
- EFCAB13: (cell type enhanced, 246.9 nCPM)
- EFCAB3 (EF-hand calcium binding domain 3): (cell type enriched, 139.2 nCPM)
- EFCAB5 (EF-hand calcium binding domain 5): (group enriched, 201.3 nCPM)
- EFCAB6: (cell type enhanced, 473.2 nCPM)
- EFCAB8: (cell type enhanced, 11.3 nCPM)
- EFCAB9 (EF-hand calcium binding domain 9): (group enriched, 93.2 nCPM)
- EFCC1: (cell type enhanced, 51.2 nCPM)
- EFHB: (cell type enhanced, 57.0 nCPM)
- EFNB3 (ephrin B3): (cell type enhanced, 9.4 nCPM)
- EGLN2: (cell type enhanced, 1.0 nCPM)
- EHD1: (group enriched, 1211.5 nCPM)
- EIF1AX: (cell type enhanced, 475.8 nCPM)
- EIF2B4: (cell type enhanced, 223.8 nCPM)
- EIF2S3B: (cell type enhanced, 8.6 nCPM)
- EIF4H: (group enriched, 1195.3 nCPM)
- EIF5A2 (eukaryotic translation initiation factor 5A2): (cell type enhanced, 379.9 nCPM)
- EIF5B: (cell type enhanced, 752.6 nCPM)
- ELAC1: (cell type enhanced, 2.0 nCPM)
- ELAVL4: (cell type enhanced, 251.0 nCPM)
- ELFN1: (cell type enhanced, 14.8 nCPM)
- ELL: (cell type enhanced, 396.1 nCPM)
- ELOA2: (group enriched, 33.7 nCPM)
- ELOC: (cell type enhanced, 636.2 nCPM)
- ELOF1: (cell type enhanced, 455.0 nCPM)
- ELP5 (elongator acetyltransferase complex subunit 5): (group enriched, 188.8 nCPM)
- EMC3: (cell type enhanced, 360.6 nCPM)
- EMC6: (cell type enhanced, 257.2 nCPM)
- EMC8: (cell type enhanced, 248.1 nCPM)
- EMC9: (cell type enhanced, 61.9 nCPM)
- ENKD1: (cell type enhanced, 40.4 nCPM)
- ENKUR: (cell type enhanced, 67.7 nCPM)
- ENOX1: (cell type enhanced, 357.7 nCPM)
- ENSG00000239395: (cell type enhanced, 4.4 nCPM)
- ENSG00000251012: (group enriched, 103.5 nCPM)
- ENSG00000255639: (cell type enhanced, 98.2 nCPM)
- ENSG00000256500: (group enriched, 2.0 nCPM)
- ENSG00000260170: (cell type enhanced, 10.8 nCPM)
- ENSG00000260643: (group enriched, 6.5 nCPM)
- ENSG00000260861: (cell type enhanced, 4.9 nCPM)
- ENSG00000261793: (cell type enhanced, 2.6 nCPM)
- ENSG00000267173: (cell type enhanced, 2.2 nCPM)
- ENSG00000267618: (cell type enhanced, 1.2 nCPM)
- ENSG00000267952: (cell type enhanced, 4.0 nCPM)
- ENSG00000268465: (cell type enhanced, 10.0 nCPM)
- ENSG00000268870: (cell type enhanced, 21.8 nCPM)
- ENSG00000272980: (cell type enhanced, 26.7 nCPM)
- ENSG00000273217: (cell type enhanced, 7.3 nCPM)
- ENSG00000273554: (group enriched, 6.6 nCPM)
- ENSG00000274944: (cell type enhanced, 3.9 nCPM)
- ENSG00000281613: (cell type enhanced, 4.3 nCPM)
- ENSG00000282218: (cell type enhanced, 22.7 nCPM)
- ENSG00000283765: (group enriched, 3.3 nCPM)
- ENSG00000284512: (cell type enhanced, 27.7 nCPM)
- ENSG00000285283: (group enriched, 86.9 nCPM)
- ENSG00000285953: (cell type enhanced, 4.7 nCPM)
- ENSG00000285982: (cell type enhanced, 142.1 nCPM)
- ENSG00000286015: (cell type enhanced, 11.1 nCPM)
- ENSG00000287856: (cell type enhanced, 58.0 nCPM)
- ENTHD1: (cell type enhanced, 32.6 nCPM)
- EPHA1: (cell type enhanced, 4.7 nCPM)
- EPHA10 (EPH receptor A10): (cell type enhanced, 63.2 nCPM)
- EPHA6: (group enriched, 481.9 nCPM)
- EQTN: (group enriched, 757.8 nCPM)
- ERCC4: (cell type enhanced, 264.6 nCPM)
- ERFE: (group enriched, 52.0 nCPM)
- ERGIC2: (cell type enhanced, 393.0 nCPM)
- ERGIC3: (cell type enhanced, 807.9 nCPM)
- ERI1: (cell type enhanced, 34.0 nCPM)
- ERICH2: (group enriched, 2878.1 nCPM)
- ERICH3: (cell type enhanced, 320.0 nCPM)
- ERICH6 (glutamate rich 6): (group enriched, 131.8 nCPM)
- ERICH6B: (cell type enhanced, 41.9 nCPM)
- ERLN: (group enriched, 659.2 nCPM)
- ERMARD: (cell type enhanced, 41.3 nCPM)
- ESPN: (cell type enhanced, 178.3 nCPM)
- ETDA: (group enriched, 49.5 nCPM)
- ETDB: (group enriched, 16.7 nCPM)
- ETF1: (cell type enhanced, 496.9 nCPM)
- ETFRF1: (cell type enhanced, 220.2 nCPM)
- EVX1: (group enriched, 76.4 nCPM)
- EVX2: (group enriched, 14.1 nCPM)
- EXOC1L: (cell type enhanced, 11.6 nCPM)
- EXOSC3: (cell type enhanced, 40.4 nCPM)
- EXOSC9: (cell type enhanced, 131.2 nCPM)
- F2RL2: (cell type enhanced, 5.6 nCPM)
- FABP12: (cell type enhanced, 118.8 nCPM)
- FAHD1: (cell type enhanced, 117.4 nCPM)
- FAHD2A: (cell type enhanced, 60.3 nCPM)
- FAHD2B: (group enriched, 259.1 nCPM)
- FAIM2: (cell type enhanced, 189.5 nCPM)
- FAM131C: (cell type enhanced, 9.4 nCPM)
- FAM135B: (cell type enhanced, 517.9 nCPM)
- FAM153A: (cell type enhanced, 133.1 nCPM)
- FAM161A: (cell type enhanced, 157.4 nCPM)
- FAM161B: (cell type enhanced, 85.7 nCPM)
- FAM163B (family with sequence similarity 163 member B): (cell type enhanced, 20.2 nCPM)
- FAM170B: (cell type enriched, 117.5 nCPM)
- FAM177A1: (cell type enhanced, 729.4 nCPM)
- FAM186A: (group enriched, 602.3 nCPM)
- FAM186B: (group enriched, 76.7 nCPM)
- FAM194C: (cell type enhanced, 28.1 nCPM)
- FAM209A: (cell type enriched, 2793.0 nCPM)
- FAM209B: (group enriched, 2103.6 nCPM)
- FAM217A: (group enriched, 213.9 nCPM)
- FAM221B: (group enriched, 242.9 nCPM)
- FAM222A: (cell type enhanced, 171.5 nCPM)
- FAM227A (family with sequence similarity 227 member A): (cell type enhanced, 144.3 nCPM)
- FAM228A: (cell type enhanced, 66.7 nCPM)
- FAM229A: (cell type enhanced, 3595.3 nCPM)
- FAM229B: (cell type enhanced, 3604.4 nCPM)
- FAM234B: (cell type enhanced, 102.6 nCPM)
- FAM236A (family with sequence similarity 236 member A): (cell type enhanced, 4.4 nCPM)
- FAM237A: (group enriched, 5.2 nCPM)
- FAM241B (family with sequence similarity 241 member B): (cell type enhanced, 117.8 nCPM)
- FAM24A: (group enriched, 156.9 nCPM)
- FAM47A: (group enriched, 9.8 nCPM)
- FAM47B: (group enriched, 49.4 nCPM)
- FAM47C: (group enriched, 7.8 nCPM)
- FAM47E: (cell type enhanced, 12.6 nCPM)
- FAM53B: (cell type enhanced, 15.0 nCPM)
- FAM53C: (group enriched, 388.8 nCPM)
- FAM76A: (cell type enhanced, 168.2 nCPM)
- FAM76B: (group enriched, 320.0 nCPM)
- FAM78A: (cell type enhanced, 112.2 nCPM)
- FAM81B: (cell type enhanced, 955.3 nCPM)
- FAM8A1: (cell type enhanced, 911.1 nCPM)
- FAM90A1: (cell type enhanced, 13.9 nCPM)
- FAM90A27P: (cell type enhanced, 1.5 nCPM)
- FANCD2OS: (cell type enhanced, 664.2 nCPM)
- FANCF: (cell type enhanced, 173.2 nCPM)
- FANCM: (cell type enhanced, 101.8 nCPM)
- FANK1: (cell type enhanced, 691.1 nCPM)
- FBL: (cell type enhanced, 401.8 nCPM)
- FBXL13: (cell type enhanced, 267.6 nCPM)
- FBXO10 (F-box protein 10): (cell type enhanced, 36.0 nCPM)
- FBXO24: (group enriched, 666.5 nCPM)
- FBXO25: (cell type enhanced, 536.1 nCPM)
- FBXO3: (cell type enhanced, 165.5 nCPM)
- FBXO39: (group enriched, 541.8 nCPM)
- FBXO43: (cell type enhanced, 9.7 nCPM)
- FBXO6: (cell type enhanced, 77.1 nCPM)
- FBXO7: (cell type enhanced, 332.1 nCPM)
- FBXW10: (cell type enhanced, 62.8 nCPM)
- FBXW10B: (group enriched, 20.4 nCPM)
- FCGR1A: (cell type enhanced, 30.2 nCPM)
- FCRL3: (cell type enhanced, 10.1 nCPM)
- FCRL5: (cell type enhanced, 62.1 nCPM)
- FDFT1: (cell type enhanced, 158.2 nCPM)
- FEM1B (fem-1 homolog B): (group enriched, 899.5 nCPM)
- FEN1: (cell type enhanced, 1.3 nCPM)
- FER1L5: (cell type enhanced, 102.6 nCPM)
- FFAR4: (cell type enhanced, 66.0 nCPM)
- FGD3: (cell type enhanced, 113.5 nCPM)
- FGF23: (cell type enhanced, 5.1 nCPM)
- FGF4: (cell type enhanced, 2.6 nCPM)
- FH (fumarate hydratase): (cell type enhanced, 196.9 nCPM)
- FHAD1 (forkhead associated phosphopeptide binding domain 1): (cell type enhanced, 449.8 nCPM)
- FHL1: (cell type enhanced, 439.1 nCPM)
- FHL5: (group enriched, 1427.3 nCPM)
- FIBCD1: (cell type enhanced, 17.6 nCPM)
- FICD: (cell type enhanced, 87.7 nCPM)
- FILIP1L: (cell type enhanced, 930.7 nCPM)
- FIMP1: (group enriched, 132.1 nCPM)
- FKBP6: (group enriched, 39.3 nCPM)
- FKBP7: (cell type enhanced, 259.3 nCPM)
- FLACC1: (cell type enhanced, 101.3 nCPM)
- FLCN: (cell type enhanced, 4.4 nCPM)
- FNDC11: (group enriched, 1355.1 nCPM)
- FNDC4: (group enriched, 282.2 nCPM)
- FNDC5: (cell type enhanced, 34.6 nCPM)
- FOXB1: (cell type enhanced, 18.0 nCPM)
- FOXN1: (cell type enhanced, 9.2 nCPM)
- FOXN4: (cell type enhanced, 5.1 nCPM)
- FRAT1: (cell type enhanced, 37.8 nCPM)
- FREM1: (cell type enhanced, 162.0 nCPM)
- FREY1: (group enriched, 436.4 nCPM)
- FRG2C: (group enriched, 17.5 nCPM)
- FRK: (cell type enhanced, 55.9 nCPM)
- FRRS1L: (cell type enhanced, 234.9 nCPM)
- FSCB: (group enriched, 341.3 nCPM)
- FSIP2: (cell type enhanced, 220.0 nCPM)
- FSTL4: (cell type enhanced, 164.3 nCPM)
- FTCD: (cell type enhanced, 92.7 nCPM)
- FTMT: (group enriched, 822.4 nCPM)
- FTSJ1 (FtsJ RNA 2'-O-methyltransferase 1): (cell type enhanced, 51.9 nCPM)
- FUZ: (group enriched, 1418.6 nCPM)
- FXR1: (cell type enhanced, 1104.9 nCPM)
- FZD9: (cell type enhanced, 9.6 nCPM)
- FZR1: (cell type enhanced, 93.5 nCPM)
- G2E3 (G2/M-phase specific E3 ubiquitin protein ligase): (group enriched, 1181.9 nCPM)
- GAB4: (cell type enhanced, 9.2 nCPM)
- GABBR2 (gamma-aminobutyric acid type B receptor subunit 2): (cell type enhanced, 236.3 nCPM)
- GALNT16: (cell type enhanced, 46.0 nCPM)
- GALNT8: (cell type enhanced, 79.3 nCPM)
- GALNTL5: (cell type enhanced, 659.2 nCPM)
- GAREM2: (cell type enhanced, 12.4 nCPM)
- GARIN1B (golgi associated RAB2 interactor 1B): (group enriched, 1409.4 nCPM)
- GARIN2: (group enriched, 311.7 nCPM)
- GARIN3: (group enriched, 1137.0 nCPM)
- GARIN4: (group enriched, 1546.5 nCPM)
- GARIN5A (golgi associated RAB2 interactor 5A): (group enriched, 2395.7 nCPM)
- GARIN5B: (group enriched, 5.2 nCPM)
- GARIN6: (group enriched, 419.3 nCPM)
- GBX2: (cell type enhanced, 3.6 nCPM)
- GCC1 (GRIP and coiled-coil domain containing 1): (group enriched, 164.2 nCPM)
- GCNT7: (cell type enhanced, 23.3 nCPM)
- GDPD1: (cell type enhanced, 82.9 nCPM)
- GDPD5 (glycerophosphodiester phosphodiesterase domain containing 5): (cell type enhanced, 68.8 nCPM)
- GEMIN2: (cell type enhanced, 58.6 nCPM)
- GEMIN4: (group enriched, 155.1 nCPM)
- GEMIN6: (cell type enhanced, 131.2 nCPM)
- GET1: (cell type enhanced, 40.0 nCPM)
- GFER: (cell type enhanced, 206.0 nCPM)
- GFI1B: (cell type enhanced, 190.6 nCPM)
- GFOD2: (cell type enhanced, 111.8 nCPM)
- GFRA2: (cell type enhanced, 130.3 nCPM)
- GFRA4 (GDNF family receptor alpha 4): (cell type enhanced, 1.3 nCPM)
- GGH: (cell type enhanced, 531.8 nCPM)
- GGN: (group enriched, 536.8 nCPM)
- GGNBP2: (cell type enhanced, 332.6 nCPM)
- GGPS1: (cell type enhanced, 117.6 nCPM)
- GGTLC2: (group enriched, 19.6 nCPM)
- GHITM: (cell type enhanced, 1201.2 nCPM)
- GID4: (group enriched, 845.7 nCPM)
- GINS1 (GINS complex subunit 1): (cell type enhanced, 100.6 nCPM)
- GINS3: (cell type enhanced, 117.5 nCPM)
- GIT1: (cell type enhanced, 98.2 nCPM)
- GK2 (glycerol kinase 2): (group enriched, 541.9 nCPM)
- GK3: (group enriched, 79.7 nCPM)
- GKAP1: (group enriched, 1297.6 nCPM)
- GLB1L3: (cell type enhanced, 13.3 nCPM)
- GLI2: (cell type enhanced, 58.9 nCPM)
- GLIPR1L1: (cell type enhanced, 220.7 nCPM)
- GLIPR1L2: (group enriched, 196.1 nCPM)
- GLRA3: (cell type enhanced, 42.0 nCPM)
- GLRX2: (group enriched, 1047.1 nCPM)
- GLRX5: (cell type enhanced, 304.5 nCPM)
- GLT6D1: (cell type enhanced, 45.0 nCPM)
- GLT8D2: (cell type enhanced, 38.7 nCPM)
- GMCL1: (cell type enhanced, 375.5 nCPM)
- GML: (cell type enhanced, 30.6 nCPM)
- GMNC: (cell type enhanced, 55.9 nCPM)
- GMPS: (cell type enhanced, 228.7 nCPM)
- GNB1L: (cell type enhanced, 43.7 nCPM)
- GNG2 (G protein subunit gamma 2): (cell type enhanced, 981.4 nCPM)
- GNG5: (cell type enhanced, 275.4 nCPM)
- GNL1: (cell type enhanced, 45.2 nCPM)
- GOLGA6A: (group enriched, 27.9 nCPM)
- GOLGA6B: (group enriched, 9.8 nCPM)
- GOLGA6C: (group enriched, 34.8 nCPM)
- GOLGA6D: (cell type enhanced, 11.4 nCPM)
- GOLGA6L10 (golgin A6 family like 10): (group enriched, 85.3 nCPM)
- GOLGA6L2: (group enriched, 91.9 nCPM)
- GOLGA6L22: (group enriched, 18.1 nCPM)
- GOLGA6L24: (group enriched, 11.9 nCPM)
- GOLGA6L4: (cell type enhanced, 7.5 nCPM)
- GOLGA6L6: (cell type enhanced, 1.9 nCPM)
- GOLGA6L7: (group enriched, 174.9 nCPM)
- GOLGA6L9: (cell type enhanced, 6.5 nCPM)
- GOLGA8H: (cell type enhanced, 9.6 nCPM)
- GOLGA8J: (group enriched, 5.8 nCPM)
- GOLGA8K (golgin A8 family member K): (group enriched, 9.8 nCPM)
- GOLGA8O: (cell type enhanced, 3.0 nCPM)
- GOLGA8S: (cell type enhanced, 1.7 nCPM)
- GOLM1: (cell type enhanced, 437.2 nCPM)
- GON7: (cell type enhanced, 88.2 nCPM)
- GORASP1: (cell type enhanced, 129.2 nCPM)
- GORASP2: (cell type enhanced, 249.4 nCPM)
- GOSR2: (cell type enhanced, 52.4 nCPM)
- GOT1L1: (group enriched, 92.0 nCPM)
- GPBAR1: (cell type enhanced, 12.3 nCPM)
- GPC2 (glypican 2): (cell type enhanced, 42.3 nCPM)
- GPN1: (cell type enhanced, 85.7 nCPM)
- GPR137: (cell type enhanced, 175.9 nCPM)
- GPR150: (cell type enhanced, 3.3 nCPM)
- GPR156 (G protein-coupled receptor 156): (cell type enhanced, 30.4 nCPM)
- GPR18 (G protein-coupled receptor 18): (cell type enhanced, 231.6 nCPM)
- GPR45: (group enriched, 6.4 nCPM)
- GPR63 (G protein-coupled receptor 63): (cell type enhanced, 28.7 nCPM)
- GPR85: (cell type enhanced, 187.0 nCPM)
- GPRC5B: (cell type enhanced, 267.7 nCPM)
- GPRC5D: (cell type enhanced, 10.0 nCPM)
- GPX6: (cell type enhanced, 2.0 nCPM)
- GRIFIN: (cell type enhanced, 1.0 nCPM)
- GRINA: (cell type enhanced, 283.0 nCPM)
- GRK4 (G protein-coupled receptor kinase 4): (cell type enhanced, 371.1 nCPM)
- GRM5: (cell type enhanced, 267.4 nCPM)
- GRP: (cell type enhanced, 12.1 nCPM)
- GSKIP: (cell type enhanced, 440.7 nCPM)
- GSPT2: (cell type enhanced, 87.3 nCPM)
- GSTCD: (cell type enhanced, 311.7 nCPM)
- GSTK1: (cell type enhanced, 663.5 nCPM)
- GSTM3: (group enriched, 1991.2 nCPM)
- GSTO2: (cell type enhanced, 487.9 nCPM)
- GSTT4: (group enriched, 235.5 nCPM)
- GTF2A2: (cell type enhanced, 806.0 nCPM)
- GTF2F1 (general transcription factor IIF subunit 1): (cell type enhanced, 272.2 nCPM)
- GTF2H5: (cell type enhanced, 355.7 nCPM)
- GTF3C2: (cell type enhanced, 206.3 nCPM)
- GTPBP10: (cell type enhanced, 135.2 nCPM)
- GTSF1: (group enriched, 1127.5 nCPM)
- GTSF1L: (group enriched, 3312.9 nCPM)
- GUCA1ANB-GUCA1A (GUCA1ANB-GUCA1A readthrough): (group enriched, 45.3 nCPM)
- GUCY2D: (cell type enhanced, 24.9 nCPM)
- H1-7: (group enriched, 2080.0 nCPM)
- H2AB1: (cell type enhanced, 19.8 nCPM)
- H2AJ: (cell type enhanced, 2734.8 nCPM)
- H2AZ2: (cell type enhanced, 651.9 nCPM)
- H2BW2: (group enriched, 6.7 nCPM)
- H3-5: (group enriched, 100.3 nCPM)
- H3Y1: (group enriched, 4.9 nCPM)
- H3Y2: (group enriched, 9.6 nCPM)
- HADH: (cell type enhanced, 225.9 nCPM)
- HAPSTR1: (cell type enhanced, 258.3 nCPM)
- HARBI1: (cell type enhanced, 92.2 nCPM)
- HAS2: (cell type enhanced, 111.4 nCPM)
- HASPIN: (cell type enhanced, 17.2 nCPM)
- HAUS6 (HAUS augmin like complex subunit 6): (cell type enhanced, 132.1 nCPM)
- HCAR1: (cell type enhanced, 13.6 nCPM)
- HCFC2: (cell type enhanced, 235.9 nCPM)
- HCN4: (group enriched, 44.7 nCPM)
- HDAC11: (group enriched, 412.8 nCPM)
- HEATR4: (cell type enhanced, 157.7 nCPM)
- HEATR9: (group enriched, 7.9 nCPM)
- HECW1: (cell type enhanced, 287.6 nCPM)
- HEMGN: (cell type enhanced, 1790.2 nCPM)
- HEMK1: (group enriched, 177.0 nCPM)
- HERPUD2 (HERPUD family member 2): (cell type enhanced, 373.0 nCPM)
- HES7: (cell type enhanced, 2.2 nCPM)
- HEXIM2: (cell type enhanced, 131.7 nCPM)
- HGFAC: (cell type enhanced, 88.4 nCPM)
- HHIPL2: (group enriched, 24.1 nCPM)
- HIGD2B: (group enriched, 13.5 nCPM)
- HINT3: (cell type enhanced, 395.5 nCPM)
- HIPK4: (cell type enhanced, 78.1 nCPM)
- HJURP: (cell type enhanced, 17.5 nCPM)
- HK1: (cell type enhanced, 441.9 nCPM)
- HMGB4: (group enriched, 13375.2 nCPM)
- HMMR: (cell type enhanced, 72.2 nCPM)
- HOMEZ: (group enriched, 355.9 nCPM)
- HOOK1: (group enriched, 786.4 nCPM)
- HOXC4: (cell type enhanced, 53.2 nCPM)
- HOXD8: (cell type enhanced, 94.5 nCPM)
- HPCA: (cell type enhanced, 181.2 nCPM)
- HPS5: (cell type enhanced, 39.9 nCPM)
- HRH4: (cell type enhanced, 3.1 nCPM)
- HSD3B7 (hydroxy-delta-5-steroid dehydrogenase, 3 beta- and steroid delta-isomerase 7): (cell type enhanced, 49.0 nCPM)
- HSF2BP: (cell type enhanced, 107.0 nCPM)
- HSF5: (cell type enhanced, 35.5 nCPM)
- HSFX3: (group enriched, 91.4 nCPM)
- HSFX4: (group enriched, 121.5 nCPM)
- HSPA12B: (cell type enhanced, 8.5 nCPM)
- HSPA4L: (cell type enhanced, 539.2 nCPM)
- HTR1D (5-hydroxytryptamine receptor 1D): (cell type enhanced, 2.4 nCPM)
- HTR1E: (cell type enhanced, 46.3 nCPM)
- HTR5A: (cell type enhanced, 7.9 nCPM)
- HVCN1: (cell type enhanced, 94.6 nCPM)
- HYLS1: (cell type enhanced, 136.4 nCPM)
- HYOU1: (cell type enhanced, 34.9 nCPM)
- IAH1: (cell type enhanced, 419.8 nCPM)
- ICA1: (cell type enhanced, 863.2 nCPM)
- IFI27L1 (interferon alpha inducible protein 27 like 1): (cell type enhanced, 279.1 nCPM)
- IFIH1: (cell type enhanced, 88.5 nCPM)
- IFNL4: (cell type enhanced, 1.4 nCPM)
- IFRD1: (cell type enhanced, 108.6 nCPM)
- IFT122: (cell type enhanced, 175.7 nCPM)
- IFT172: (cell type enhanced, 659.7 nCPM)
- IFT20: (cell type enhanced, 254.5 nCPM)
- IFT22: (cell type enhanced, 521.4 nCPM)
- IFT38: (cell type enhanced, 163.4 nCPM)
- IFT57: (cell type enhanced, 1871.3 nCPM)
- IFT70A (intraflagellar transport 70A): (cell type enhanced, 34.6 nCPM)
- IFTAP: (cell type enhanced, 162.4 nCPM)
- IGDCC3: (cell type enhanced, 51.0 nCPM)
- IGFBPL1 (insulin like growth factor binding protein like 1): (cell type enhanced, 24.8 nCPM)
- IGFL2: (cell type enhanced, 6.2 nCPM)
- IGHMBP2: (cell type enhanced, 89.3 nCPM)
- IGHV1-24: (cell type enhanced, 2.3 nCPM)
- IGKV6D-21: (group enriched, 12.4 nCPM)
- IGLL1: (cell type enhanced, 98.1 nCPM)
- IGSF10 (immunoglobulin superfamily member 10): (cell type enhanced, 149.6 nCPM)
- IGSF11: (cell type enhanced, 633.3 nCPM)
- IGSF23: (cell type enhanced, 48.7 nCPM)
- IGSF9: (cell type enhanced, 52.8 nCPM)
- IHO1: (cell type enhanced, 68.9 nCPM)
- IK: (cell type enhanced, 373.9 nCPM)
- IL13: (cell type enhanced, 90.7 nCPM)
- IL13RA2: (cell type enhanced, 354.7 nCPM)
- IL17RD (interleukin 17 receptor D): (cell type enhanced, 32.2 nCPM)
- IL19: (cell type enhanced, 16.2 nCPM)
- IL20RB: (cell type enhanced, 60.7 nCPM)
- IL21: (cell type enhanced, 16.8 nCPM)
- IL31: (cell type enhanced, 1.3 nCPM)
- IL31RA: (cell type enhanced, 5.7 nCPM)
- IL4I1: (cell type enhanced, 67.2 nCPM)
- IL7: (cell type enhanced, 156.7 nCPM)
- INA: (cell type enhanced, 35.3 nCPM)
- INCA1: (cell type enhanced, 121.7 nCPM)
- ING1: (cell type enhanced, 267.1 nCPM)
- INMT: (cell type enhanced, 4.8 nCPM)
- INO80C: (cell type enhanced, 32.4 nCPM)
- INPP1: (group enriched, 898.1 nCPM)
- INSL6: (cell type enhanced, 142.0 nCPM)
- INTS11: (cell type enhanced, 164.5 nCPM)
- INTS12: (cell type enhanced, 190.3 nCPM)
- IPO13: (cell type enhanced, 49.3 nCPM)
- IPO5: (cell type enhanced, 1447.9 nCPM)
- IQCE: (cell type enhanced, 561.7 nCPM)
- IQCF1: (group enriched, 1505.8 nCPM)
- IQCF2: (group enriched, 1321.6 nCPM)
- IQCF3: (group enriched, 139.3 nCPM)
- IQCF5: (group enriched, 958.5 nCPM)
- IQCF6: (group enriched, 516.8 nCPM)
- IQCJ (IQ motif containing J): (cell type enhanced, 19.0 nCPM)
- IQCM: (cell type enhanced, 180.4 nCPM)
- IQCN: (cell type enhanced, 122.1 nCPM)
- IQGAP2: (cell type enhanced, 1327.8 nCPM)
- IQUB (IQ motif and ubiquitin domain containing): (cell type enhanced, 255.6 nCPM)
- IRGC (immunity related GTPase cinema): (group enriched, 1769.5 nCPM)
- ISCA1: (cell type enhanced, 896.4 nCPM)
- ISLR2: (group enriched, 121.7 nCPM)
- ISM1: (cell type enhanced, 29.8 nCPM)
- ITK: (cell type enhanced, 74.1 nCPM)
- ITPR3: (cell type enhanced, 175.5 nCPM)
- ITPRIPL1: (group enriched, 187.8 nCPM)
- IZUMO1: (group enriched, 188.4 nCPM)
- IZUMO2: (group enriched, 853.5 nCPM)
- IZUMO3: (group enriched, 211.8 nCPM)
- IZUMO4: (group enriched, 1650.2 nCPM)
- JKAMP: (cell type enhanced, 169.7 nCPM)
- JMJD4: (cell type enhanced, 68.1 nCPM)
- JMJD7: (cell type enhanced, 1.2 nCPM)
- JPH3: (cell type enhanced, 62.8 nCPM)
- JPT1: (cell type enhanced, 1314.5 nCPM)
- JRKL: (cell type enhanced, 327.0 nCPM)
- KASH5: (cell type enhanced, 83.9 nCPM)
- KAT8: (cell type enhanced, 166.0 nCPM)
- KATNA1: (cell type enhanced, 462.8 nCPM)
- KATNAL1: (cell type enhanced, 220.3 nCPM)
- KATNB1: (cell type enhanced, 105.9 nCPM)
- KBTBD12: (cell type enhanced, 84.8 nCPM)
- KBTBD3: (cell type enhanced, 115.2 nCPM)
- KBTBD7 (kelch repeat and BTB domain containing 7): (cell type enhanced, 70.5 nCPM)
- KCNA2: (cell type enhanced, 38.1 nCPM)
- KCNAB1 (potassium voltage-gated channel subfamily A regulatory beta subunit 1): (cell type enhanced, 45.9 nCPM)
- KCNU1: (group enriched, 112.2 nCPM)
- KCTD19: (cell type enhanced, 42.9 nCPM)
- KDELR2: (group enriched, 406.1 nCPM)
- KDM4D: (cell type enhanced, 92.2 nCPM)
- KHDRBS3: (cell type enhanced, 433.2 nCPM)
- KIAA0319: (cell type enhanced, 121.3 nCPM)
- KIAA0586: (cell type enhanced, 203.3 nCPM)
- KIAA0753: (cell type enhanced, 122.4 nCPM)
- KIAA1143: (group enriched, 198.6 nCPM)
- KIAA1586: (cell type enhanced, 135.0 nCPM)
- KIAA2012 (KIAA2012): (cell type enhanced, 76.6 nCPM)
- KIF15: (group enriched, 142.3 nCPM)
- KIF17: (cell type enhanced, 56.5 nCPM)
- KIF21B: (cell type enhanced, 47.0 nCPM)
- KIF2B: (group enriched, 817.0 nCPM)
- KIF4B: (cell type enhanced, 4.5 nCPM)
- KIF5A: (cell type enhanced, 51.6 nCPM)
- KIF5C: (cell type enhanced, 652.9 nCPM)
- KIF9: (cell type enhanced, 637.2 nCPM)
- KIFC1: (cell type enhanced, 18.6 nCPM)
- KIRREL3: (cell type enhanced, 253.7 nCPM)
- KIZ: (cell type enhanced, 290.4 nCPM)
- KLF11: (cell type enhanced, 188.3 nCPM)
- KLF14: (cell type enhanced, 4.4 nCPM)
- KLF16: (cell type enhanced, 52.3 nCPM)
- KLF17: (cell type enriched, 249.4 nCPM)
- KLHDC9: (group enriched, 381.9 nCPM)
- KLHL10: (cell type enhanced, 358.8 nCPM)
- KLHL11: (cell type enhanced, 158.2 nCPM)
- KLHL12: (cell type enhanced, 146.5 nCPM)
- KLHL20: (cell type enhanced, 213.8 nCPM)
- KLHL35: (cell type enhanced, 24.5 nCPM)
- KLHL7: (cell type enhanced, 757.5 nCPM)
- KLK15: (cell type enhanced, 6.0 nCPM)
- KLK5: (cell type enhanced, 153.7 nCPM)
- KNCN: (group enriched, 14.7 nCPM)
- KNSTRN: (group enriched, 405.3 nCPM)
- KPNA2 (karyopherin subunit alpha 2): (cell type enhanced, 805.7 nCPM)
- KPNA3: (cell type enhanced, 428.6 nCPM)
- KRT25: (group enriched, 11.5 nCPM)
- KRT33A: (group enriched, 1.2 nCPM)
- KRT73: (cell type enhanced, 1.4 nCPM)
- KRT75: (cell type enhanced, 2.2 nCPM)
- KRT82: (group enriched, 2.3 nCPM)
- KRT86: (cell type enhanced, 56.3 nCPM)
- KRTAP19-8: (cell type enhanced, 1.1 nCPM)
- KRTAP21-2: (group enriched, 4.5 nCPM)
- KRTAP5-10: (cell type enhanced, 1.4 nCPM)
- KRTAP5-7: (cell type enhanced, 1.1 nCPM)
- KRTAP5-9: (cell type enhanced, 1.4 nCPM)
- KXD1: (cell type enhanced, 236.1 nCPM)
- LACTB2: (cell type enhanced, 251.2 nCPM)
- LAPTM4A: (cell type enhanced, 1524.3 nCPM)
- LARP1B: (cell type enhanced, 612.9 nCPM)
- LARP6: (cell type enhanced, 365.0 nCPM)
- LATS2: (cell type enhanced, 250.1 nCPM)
- LBHD2: (cell type enhanced, 1.5 nCPM)
- LCA5L: (group enriched, 1231.7 nCPM)
- LCE3A: (cell type enhanced, 3.5 nCPM)
- LCT (lactase): (cell type enhanced, 3.6 nCPM)
- LCTL: (cell type enhanced, 8.4 nCPM)
- LDHC: (group enriched, 1059.7 nCPM)
- LECT2: (cell type enhanced, 152.1 nCPM)
- LENG1: (cell type enhanced, 63.9 nCPM)
- LETM2: (cell type enhanced, 50.4 nCPM)
- LGALS8: (cell type enhanced, 319.2 nCPM)
- LHPP: (cell type enhanced, 211.5 nCPM)
- LHX2: (cell type enhanced, 48.6 nCPM)
- LHX4: (cell type enhanced, 81.4 nCPM)
- LHX6: (group enriched, 93.9 nCPM)
- LIAS: (cell type enhanced, 131.2 nCPM)
- LIM2: (cell type enhanced, 1.2 nCPM)
- LINC02203: (group enriched, 21.5 nCPM)
- LIPE: (group enriched, 179.4 nCPM)
- LIPJ: (group enriched, 40.5 nCPM)
- LIPT1: (cell type enhanced, 1.8 nCPM)
- LIPT2 (lipoyl(octanoyl) transferase 2): (cell type enhanced, 61.0 nCPM)
- LITAFD: (group enriched, 206.8 nCPM)
- LKAAEAR1: (group enriched, 495.8 nCPM)
- LMBR1L: (cell type enhanced, 140.4 nCPM)
- LMNB1: (cell type enhanced, 104.0 nCPM)
- LMNB2: (cell type enhanced, 310.2 nCPM)
- LMNTD1: (cell type enhanced, 225.1 nCPM)
- LMNTD2: (group enriched, 59.5 nCPM)
- LMO1: (cell type enhanced, 121.7 nCPM)
- LNP1: (cell type enhanced, 136.7 nCPM)
- LNPK: (cell type enhanced, 305.1 nCPM)
- LNX1: (cell type enhanced, 246.9 nCPM)
- LOC122319696: (group enriched, 2.7 nCPM)
- LOC122394732: (group enriched, 73.6 nCPM)
- LONRF1 (LON peptidase N-terminal domain and ring finger 1): (cell type enhanced, 42.9 nCPM)
- LOX: (cell type enhanced, 40.5 nCPM)
- LOXHD1: (cell type enhanced, 365.4 nCPM)
- LPAR6: (cell type enhanced, 442.5 nCPM)
- LPGAT1: (cell type enhanced, 640.1 nCPM)
- LRIT1: (group enriched, 25.3 nCPM)
- LRP11 (LDL receptor related protein 11): (cell type enhanced, 29.9 nCPM)
- LRR1: (cell type enhanced, 103.9 nCPM)
- LRRC18: (group enriched, 8.4 nCPM)
- LRRC20: (cell type enhanced, 39.1 nCPM)
- LRRC24: (cell type enhanced, 22.4 nCPM)
- LRRC27: (group enriched, 540.9 nCPM)
- LRRC34: (cell type enhanced, 106.4 nCPM)
- LRRC36: (cell type enhanced, 295.0 nCPM)
- LRRC37A: (cell type enhanced, 32.6 nCPM)
- LRRC37A2: (cell type enhanced, 29.2 nCPM)
- LRRC37B: (cell type enhanced, 110.0 nCPM)
- LRRC3B: (cell type enhanced, 69.0 nCPM)
- LRRC3C: (cell type enhanced, 7.4 nCPM)
- LRRC43: (cell type enhanced, 23.0 nCPM)
- LRRC46: (cell type enhanced, 126.8 nCPM)
- LRRC52: (cell type enhanced, 235.3 nCPM)
- LRRC56: (cell type enhanced, 35.8 nCPM)
- LRRC57: (cell type enhanced, 7.7 nCPM)
- LRRC63: (cell type enhanced, 129.6 nCPM)
- LRRC71: (cell type enhanced, 268.4 nCPM)
- LRRC72: (group enriched, 196.7 nCPM)
- LRRC73: (group enriched, 374.5 nCPM)
- LRRC74A: (group enriched, 114.2 nCPM)
- LRRC8C: (group enriched, 4.9 nCPM)
- LRRC9 (leucine rich repeat containing 9): (cell type enhanced, 251.2 nCPM)

Gene class: Elevated expression in Early spermatids (cell type)
